Heron hepatitis B virus: curated Gene Ontology annotations
Source: UniProt-GOA
Evidence codes: ISS sequence or structural similarity

host cell cytoplasm (cellular component, GO:0030430)
- C (Capsid protein): located in, ISS
